Organism: Homo sapiens
Source: Harmonizome dataset GO Biological Process Annotations 2025
Set type: biological process
Association: gene-biological process associations from curated gene annotations
Measurement: association by literature curation

Genes (7):
DENND1A, DENND3, DENND4A, DENND4B, DENND4C, MADD, SGSM3

Gene list: regulation of Rab protein signal transduction
Any process that modulates the frequency, rate or extent of Rab protein signal transduction. (Gene Ontology, GO_0032483)
Link: http://amigo.geneontology.org/amigo/term/GO:0032483
